GO term: intein-mediated protein splicing
Species: Nakaseomyces glabratus CBS 138
Database: Gene Ontology annotations
Description: The removal of an internal amino acid sequence (an intein) from a protein during protein maturation; the excision of inteins is precise and the N- and C-terminal exteins are joined by a normal peptide bond. Protein splicing involves 4 nucleophilic displacements by the 3 conserved splice junction residues.
Identifier: GO:0016539
Parent terms: is a protein splicing
Aspect: biological process
Evidence codes: IEA electronic annotation

Genes annotated directly (1):
- HO (Hop): acts upstream of or within, IEA
